Organism: Gallus gallus
Source: Gene Ontology annotations
Aspect: biological process
Evidence codes: IBA biological aspect of ancestor; IEA electronic annotation

Genes annotated directly (1):
- GDF6 (growth differentiation factor 6): involved in, IBA; IEA

Genes annotated directly: involved in, IEA (9):
A0A8V1A7R6, BMP7, FGF10, FGF8, IRX1, IRX2, LHX1, NKX3-1, SHH

Further genes annotated to more specific terms (25):
- AQP2 (aquaporin 2)
- SALL1 (spalt like transcription factor 1)
- CD34 (CD34 molecule)
- RET (ret proto-oncogene)
- PKD1 (polycystin 1, transient receptor potential channel interacting)
- LGR4 (leucine rich repeat containing G protein-coupled receptor 4)
- GDNF (glial cell derived neurotrophic factor)
- PTCH1 (patched 1)
- KIF26B (kinesin family member 26B)
- POU3F3 (POU class 3 homeobox 3)
- TCF21 (transcription factor 21)
- FGF2 (fibroblast growth factor 2)
- SMO (smoothened, frizzled class receptor)
- WT1 (Wilms tumor 1)
- SOX9 (SRY-box 9)
- PDGFRB (platelet derived growth factor receptor beta)
- SIX5 (SIX homeobox 5)
- HES1 (hes family bHLH transcription factor 1)
- GREM1 (gremlin 1, DAN family BMP antagonist)
- PAX2 (paired box 2)
- AQP1 (aquaporin 1)
- AGTR2 (angiotensin II receptor type 2)
- NPHS2 (NPHS2, podocin)
- OSR1 (odd-skipped related transciption factor 1)
- FOXJ1 (forkhead box J1)

GO term: metanephros development
The process whose specific outcome is the progression of the metanephros over time, from its formation to the mature structure. In mammals, the metanephros is the excretory organ of the fetus, which develops into the mature kidney and is formed from the rear portion of the nephrogenic cord. The metanephros is an endocrine and metabolic organ that filters the blood and excretes the end products of body metabolism in the form of urine.
Identifier: GO:0001656
Parent terms: is a kidney development
Child terms with annotated genes: metanephros morphogenesis (13); metanephric mesenchyme development (5); cell proliferation involved in metanephros development (4); metanephric collecting duct development (4); metanephric juxtaglomerular apparatus development (1); metanephric epithelium development (11); metanephric smooth muscle tissue development (1); metanephric nephron development (19); pattern specification involved in metanephros development (3); regulation of metanephric glomerulus development (2)
